# transferase activity

Organism: Candida tropicalis MYA-3404
Source: Gene Ontology annotations
Aspect: molecular function
Further genes annotated only to more specific terms: 539
Evidence codes: IEA electronic annotation

Catalysis of the transfer of a group, e.g. a methyl group, glycosyl group, acyl group, phosphorus-containing, or other groups, from one compound (generally regarded as the donor) to another compound (generally regarded as the acceptor). Transferase is the systematic name for any enzyme of EC class 2.

Genes annotated directly: enables, IEA (21):
ERG9, CTRG_00821, CTRG_03709, CTRG_05716, FAS2, CTRG_00326, HIS5, CTRG_05389, MCD4, FAS1, HEM1, CTRG_00441, CTRG_06189, CTRG_03798, MCT1, GCD6, TRM12, CET1, CTRG_01915, CTRG_01996, CTRG_00820

Identifier: GO:0016740
Parent terms: is a catalytic activity
Child terms with annotated genes: transferase activity, transferring one-carbon groups (72); transketolase or transaldolase activity (4); acyltransferase activity (93); glycosyltransferase activity (68); transferase activity, transferring alkyl or aryl (other than methyl) groups (23); transferase activity, transferring nitrogenous groups (18); transferase activity, transferring phosphorus-containing groups (264); transferase activity, transferring sulphur-containing groups (6); glucanosyltransferase activity (3); microtubule plus end polymerase activity (1)
